Organism: Homo sapiens
Source: DSigDB
Evidence: PubChem bioassay activity

Targets (5):
- AHR (aryl hydrocarbon receptor)
- AR (androgen receptor): Ratio Potency (uM) 48.9662 uM; AR Potency (uM) 71.273 uM
- NFE2L2 (NFE2 like bZIP transcription factor 2): Potency 12.1972 uM; Ratio Potency (uM) 14.7772 uM; Potency 21.6899 uM; Potency 34.3762 uM
- PPARG (peroxisome proliferator activated receptor gamma): Ratio Potency (uM) 18.4033 uM; Potency 43.6412 uM
- RXRA (retinoid X receptor alpha): Potency 39.8107 uM

Compound: Quinoxyfen
